MON2
Homo sapiens, miEAA, NPInter precursor

microRNAs (3):
hsa-mir-6838, hsa-mir-107, hsa-mir-421
